Organism: Homo sapiens
Source: DoRothEA, low-confidence levels D and E
Confidence scale: A (highest, curated) to E (lowest, predicted from motifs or co-expression)

Confidence E, positive mode of regulation (119):
AGK, AKAP11, ALG10, ALG11, ALMS1, ANKFY1, ANKIB1, ASH1L, ATF7IP, ATM, ATXN7L1, BDP1, BOD1L1, BPTF, BRD10, CARF, CASP8AP2, CDK12, CHD6, CPSF6, CYB5R5, DENND4C, EBLN2, EPM2AIP1, ERCC6L2,
ERVW-1, EXOC4, FAM106A, FAM156A, FAM185A, FAN1, FUBP1, GIT2, GOLGA8R, GPATCH2L, GTF2I, H4C16, HEATR5B, HELZ, HMG20A, INO80D, ITSN2, KDM5A, KMT2C, LCOR, LMBRD2, LONP2, LTN1, MAB21L3, MDN1,
MED23, MICAL3, MPHOSPH9, N4BP2, NBEAL1, NEMF, NFAT5, NOTCH2NLA, NT5C2, PBRM1, PCDHGB3, PEX1, PHC3, PHIP, PIK3R4, PKN2, PLEKHM3, POLH, POMK, PRKDC, PTAR1, PTPN4, PURA, PUS7L, RAD50,
RASA1, RBM41, RNF169, RNPC3, RPAP2, SCAF11, SETDB1, SHPRH, SLC25A40, SLC60A2, SPG11, STX17, TAF1, TAS2R4, TEX56P, THAP6, TMEM212, TMPPE, TTC21B, UBE4A, UBN2, UBXN7, VPS13B, VPS13C, WDR31,
WDR7, XPO4, XPO7, YLPM1, ZBED6, ZBTB37, ZBTB44, ZC3HAV1L, ZFYVE26, ZNF221, ZNF397, ZNF417, ZNF528, ZNF699, ZNF808, ZNF81, ZNF852, ZNF891, ZNF91

Transcription factor: ZNF573 (zinc finger protein 573)
